Compound: APG-1387
Species: Homo sapiens
Database: Probes & Drugs

Targets (6):
- XIAP (X-linked inhibitor of apoptosis): inhibitor
- BIRC2 (baculoviral IAP repeat containing 2): inhibitor
- NAIP (NLR family apoptosis inhibitory protein): inhibitor
- BIRC3 (baculoviral IAP repeat containing 3): inhibitor
- BIRC7 (baculoviral IAP repeat containing 7): inhibitor
- BIRC5 (baculoviral IAP repeat containing 5): inhibitor
